pyridoxal phosphate binding
Saccharomyces cerevisiae S288C, Gene Ontology annotations

Binding to pyridoxal 5' phosphate, 3-hydroxy-5-(hydroxymethyl)-2-methyl4-pyridine carboxaldehyde 5' phosphate, the biologically active form of vitamin B6.

Identifier: GO:0030170
Parent terms: is a anion binding; is a vitamin B6 binding
Aspect: molecular function
Evidence codes: IBA biological aspect of ancestor; IDA direct assay; IEA electronic annotation

Genes annotated directly (6):
- ALT1 (alanine transaminase ALT1): enables, IDA PMID:29867852; IEA
- ALT2 (alanine transaminase ALT2): enables, IDA PMID:29867852; IEA
- MTM1 (Mtm1p): enables, IDA PMID:24184947
- SER1 (O-phospho-L-serine:2-oxoglutarate transaminase): enables, IBA
- THR4 (threonine synthase THR4): enables, IDA PMID:11756443; IEA
- YBL036C (pyridoxal phosphate homeostasis protein): enables, IDA PMID:12499548; IEA; IBA

Genes annotated directly: enables, IEA; IBA (7):
- UGA1 (4-aminobutyrate transaminase)
- SHM1 (glycine hydroxymethyltransferase SHM1)
- SRY1 (threo-3-hydroxy-L-aspartate ammonia-lyase SRY1)
- STR3 (cystathionine beta-lyase STR3)
- SHM2 (glycine hydroxymethyltransferase SHM2)
- CYS3 (cystathionine gamma-lyase CYS3)
- YHR112C (putative cystathionine beta-lyase)

Genes annotated directly: enables, IEA (26):
GPH1, IRC7, LCB1, CAR2, ARG8, AAT2, NFS1, BNA5, ILV1, HIS5, BIO6, ARO9, YML082W, STR2, GAD1, LCB2, CHA1, DPL1, HSU1, HEM1, ARO8, BNA3, MET17, YER152C, AAT1,
BIO3
